GO term: T cell differentiation in thymus
Species: Xenopus tropicalis
Database: Gene Ontology annotations
Description: The process in which a precursor cell type acquires the specialized features of a T cell via a differentiation pathway dependent upon transit through the thymus.
Identifier: GO:0033077
Synonyms: thymic T cell differentiation; thymocyte cell differentiation; thymocyte differentiation
Parent terms: is a T cell differentiation
Child terms with annotated genes: thymic T cell selection (2)
Aspect: biological process
Evidence codes: IEA electronic annotation; ISS sequence or structural similarity

Genes annotated directly (2):
- rabl3 (RAB, member of RAS oncogene family-like 3): acts upstream of or within, ISS
- rag1 (recombination activating gene 1): acts upstream of or within, IEA

Further genes annotated to more specific terms (2):
cd3e cd3g
